Organism: Homo sapiens
Source: Probes & Drugs

Targets (4):
- CDC25A (cell division cycle 25A): biochemical pActivity 4.7
- CDC25B (cell division cycle 25B): biochemical pActivity 4.87
- CDC25C (cell division cycle 25C): biochemical pActivity 4.32
- DUSP3 (dual specificity phosphatase 3): biochemical pActivity 4.78

Compound: PD218969
